Organism: Homo sapiens
Source: GeneSigDB
Tissue: Breast
Study organism: Human
Platform: affy_U133Plus2
Source paper: PMID 17598908, Table11

Genes (51):
- LCN2 (lipocalin 2)
- TXNRD1 (thioredoxin reductase 1)
- SCHIP1 (schwannomin interacting protein 1)
- CAV2 (caveolin 2)
- C1GALT1 (core 1 synthase, glycoprotein-N-acetylgalactosamine 3-beta-galactosyltransferase 1)
- EPHA2 (EPH receptor A2)
- GTPBP8 (GTP binding protein 8)
- PLAUR (plasminogen activator, urokinase receptor)
- KIFC3 (kinesin family member C3)
- EPB41L2 (erythrocyte membrane protein band 4.1 like 2)
- NT5E (5'-nucleotidase ecto)
- OSBPL3 (oxysterol binding protein like 3)
- GBP1 (guanylate binding protein 1)
- DONSON (DNA replication fork stabilization factor DONSON)
- UPP1 (uridine phosphorylase 1)
- NDC80 (NDC80 kinetochore complex component)
- RND3 (Rho family GTPase 3)
- SRPK1 (SRSF protein kinase 1)
- SF3A3 (splicing factor 3a subunit 3)
- ICAM1 (intercellular adhesion molecule 1)
- IL7R (interleukin 7 receptor)
- ADORA2B (adenosine A2b receptor)
- IGF2BP2 (insulin like growth factor 2 mRNA binding protein 2)
- RAI14 (retinoic acid induced 14)
- COL4A2 (collagen type IV alpha 2 chain)
- ELF4 (E74 like ETS transcription factor 4)
- CAPN2 (calpain 2)
- TRIP10 (thyroid hormone receptor interactor 10)
- CTSC (cathepsin C)
- USP1 (ubiquitin specific peptidase 1)
- CDC25B (cell division cycle 25B)
- PAK1IP1 (PAK1 interacting protein 1)
- WWTR1 (WW domain containing transcription regulator 1)
- SERPINB8 (serpin family B member 8)
- DNMT1 (DNA methyltransferase 1)
- ACSL4 (acyl-CoA synthetase long chain family member 4)
- MTMR2 (myotubularin related protein 2)
- ENO1 (enolase 1)
- SIRPA (signal regulatory protein alpha)
- PLSCR1 (phospholipid scramblase 1)
- ACTN1 (actinin alpha 1)
- TTK (TTK protein kinase)
- MSN (moesin)
- EXT1 (exostosin glycosyltransferase 1)
- IL15 (interleukin 15)
- ZPR1 (ZPR1 zinc finger)
- SLC7A7 (solute carrier family 7 member 7)
- PRNP (prion protein (Kanno blood group))
- IL6 (interleukin 6)
- CXCL2 (C-X-C motif chemokine ligand 2)
- SLC9A6 (solute carrier family 9 member A6)

Signature: Breast_Creighton07_51genes_ERnegHormoneIndependent_up
Table 1: Genes associated with hormone independence in breast cancer share significant overlap with genes associated with hormone independence in prostate cancer. Genes with elevated mRNA levels in common signature of hormone independence (Figure 1)
